# endoribonuclease complex (GO:1902555)

Organism: Drosophila melanogaster
Source: FlyEnrichr library GO Cellular Component 2018
Set type: genes annotated to a Gene Ontology cellular component

Genes (9):
- AGO2 (Argonaute 2)
- cbc (crowded by cid)
- Dcr-1 (Dicer-1)
- Dcr-2 (Dicer-2)
- Pop4 (POP4 ribonuclease P/MRP subunit)
- r2d2 (r2d2)
- Rpp20 (Ribonuclease P protein subunit p20)
- Taf11 (TBP-associated factor 11)
- Tsen2 (tRNA splicing endonuclease subunit 2)
